Gene set: Cerebral Hemorrhage
Species: Homo sapiens
Database: Harmonizome dataset CTD Gene-Disease Associations
Description: Hemorrhage into the parenchyma of the brain. (Human Phenotype Ontology, HP_0001342)
Link: http://ctdbase.org/detail.go?type=disease&acc=MESH:D002543
Set type: disease
Association: gene-disease associations by manual literature curation
Measurement: association by literature curation

Genes (1609):
ITGAV, ITGA2B, BCL2, ITGB3, BCL2L1, PLAU, PLAT, CNTF, ACE, HMOX1, HMOX2, MMP9, MMP2, MMP3, SERPINC1, FLT1, VEGFA, SPP1, F7, CASP3, CASP8, NPPB, BAX, POMC, S100B,
KDR, RELA, TNF, CAT, IL6, FOS, JUN, AKT1, CYP3A4, TGFB1, SOD2, FAS, MAPK3, MAPK1, IL1B, ABCB1, AGT, TP53, CDKN1A, EDN1, NOS2, COL1A1, NFKB1, PARP1, EGR1,
CYP2C9, IGF1, DDIT3, REN, MAOA, PTGS2, IL4, SOD1, NR3C1, THBS1, CXCL8, BAD, CASP9, CTNNB1, NPPA, F2, CCL2, MYC, IL10, PPARG, MPO, NFKBIA, VCAM1, BID, RB1,
TIMP1, FASLG, TFRC, EDNRB, MAPK14, IL2, BDNF, CYP1A2, ICAM1, HSPA5, HMGCS1, NOS3, EGFR, SERPINE1, BIRC5, TAGLN, NPY, CDKN1B, CYP2C8, ALDH1A1, MAPK8, DUSP1, IGFBP5, SGK1, CREB1,
INS, F3, GSK3B, PENK, CD44, IFNG, CYP2C19, GSTP1, ARC, GFAP, CNR1, TAC1, TNFSF10, CDH1, CXCL10, CASP2, NGF, CYCS, CALR, ALB, JUNB, CCND1, H2AX, CKB, BBC3,
NR1I2, CITED2, MSMO1, SLC6A3, CFLAR, NOS1, MBP, COL3A1, SLC2A3, GRIA2, ABCC1, CAPN2, SLC16A1, ABCC2, CCL5, BAK1, CTSL, HSPB1, NUPR1, DBH, SPARC, APP, PCNA, PTGS1, SLC2A1,
LCN2, SLC7A5, CCNA2, CCN2, CYP2B6, PRL, GDF15, RGS2, DRD2, CASP6, PRKCE, TIMP2, PRKCB, LPIN1, FN1, ATF3, FGF2, SCD, HDAC1, ALDH2, GAD1, PRKCD, ITPR1, RGS4, NAMPT,
RRM2, PPARA, GPX1, KRT8, ANXA1, GAL, ABCC6, GPX3, MAP1B, F2R, PRLR, LDLR, SLC22A2, FOSB, FDFT1, FSHB, SMPD3, CCND2, IL12A, GNAI2, HSPA8, TNFSF9, NR1I3, PHGDH, PER2,
SERPINH1, CYP2E1, CD36, CYP2D6, PDYN, C3, GADD45A, CDK2, ABCC3, GAP43, NR3C2, APOE, PDGFB, TGFBR2, DDIT4, IGF1R, ATP2A2, PLA2G4A, XDH, CLU, VIM, GLUL, MAOB, FOSL1, TGFBR3,
TNC, MCL1, CXCL12, GHR, CCNB1, XIAP, WNT5A, TGFA, NEFH, SLC6A4, NTRK2, ODC1, ABCC4, ASNS, ITGA5, PPP3CA, ABCG2, CEBPA, NR4A1, PER1, TH, HSPA1A, LPL, UBE2C, GRIK2,
COMT, LAMC1, LHB, GCLC, LEP, HIF1A, HDC, CCNE1, TUBB3, ACTA2, GSR, IDI1, RHOB, CALCA, EIF4EBP1, STAT3, STIP1, GSTT1, SELE, OLFML3, IL1A, CCL3, CRYAB, SNCA, MAP2K1,
TUBA4A, CTH, MMP13, MKI67, SULT2A1, CD55, ADORA1, CTSB, HGF, BTG2, LMCD1, SRM, S100A9, ID2, CALB1, EDNRA, LDHB, PPARD, PDGFRB, GRN, CDC42, NCF2, HSD11B1, OAS1, ADAM17,
LCK, UCHL1, CX3CL1, CTSD, JAK1, SREBF1, SLCO4C1, RIPOR2, NQO1, HSP90AA1, S100A8, CA2, STMN1, SLC25A37, TNFRSF11B, EPO, GPX2, PHB1, DHCR24, CYBA, CYP26A1, UNG, LYN, RASD1, RAC1,
CYP27A1, PLCD4, ATF5, OPRK1, IGFBP2, ENC1, ACHE, CEACAM1, FASN, BIRC2, ACSL1, SDS, CREM, BHLHE40, CYP3A5, IER3, EGR3, ALCAM, IGFBP3, ADRB2, FOXO1, POR, DNMT1, IRS1, ST3GAL1,
ITGAM, CXCL2, MGP, NOX4, TAP1, SLC27A2, CLDN4, PLLP, PPP1R15A, NRP1, SLC10A1, NPY1R, INSIG1, PROS1, NRIP1, LBP, GABRG2, CASP7, TGFB2, EGF, DBN1, GRIN3B, COL18A1, SELL, FKBP4,
GBP2, INSR, GRIN2B, SPON1, NFKB2, ALAS1, TK1, PTGDS, SDC4, SLCO2A1, HMGCS2, NEAT1, XBP1, DES, UGCG, PDIA4, SPON2, E2F1, IRF9, LY6E, IL12B, BMP2, NTS, CSF2, APOA1,
TOP2A, IL5, G6PD, USP18, EMP1, PLCB1, MAPT, SQLE, AVP, ATF4, KLF5, SPHK1, ADAMTS1, FYN, EGR2, GRM1, IFITM1, TENT5C, GPT, PRNP, PPL, GAD2, IGFBP4, SLC22A7, CD68,
SCARB1, POLR1B, FOSL2, ACKR3, PLK4, MUCL1, GDNF, FABP4, UCP2, CAMK2D, NFATC4, CD81, CEBPB, GATA3, SERPINA3, DEPP1, LUM, FBLN1, ISG20, CALM1, TGFBR1, SQSTM1, GSTM1, ARL4C, EEF1A1,
HADH, ARG1, BNIP3, SNAI2, AIFM1, TNFSF11, GABRA1, LDHA, MARCKS, HTR2C, PSD3, STAR, IL15RA, MDM2, TIMP3, ANGPT1, CYP51A1, DPP4, ACAN, INA, SMOC2, COX7B, SMAD3, HTR2A, FABP3,
CKS1B, GEM, CDK4, KRT19, LDLRAD4, SRPX2, ID3, HSD17B7, HNRNPAB, CXCL1, NFE2L2, TNFAIP6, CYBB, SERPINB2, NOL3, FMO3, KCTD12, LBH, APOB, SLC22A5, TNNI3, HOMER1, TFPI, FABP1, ACLY,
MAP2K2, SLC7A11, DDX21, THY1, HSPD1, CRH, ACACB, BCAT1, GUCY1A1, ABCA1, GABRA4, CCN1, SMAD2, ENPP2, PDE4B, TXNIP, KLF4, HMGB2, ADORA2A, ELOVL6, CCND3, SLC22A9, ATP2A1, NPR1, PELI1,
TRIB1, VASP, G0S2, PLIN2, TNFRSF1A, PRKCA, NTNG1, TRH, ADCY7, HPCAL1, GSTA3, SDC2, VCAN, IFRD1, LSS, DNAJB9, DLC1, STRIP2, DNAJC3, FGA, VDR, HPGD, RGS16, RORA, HELLS,
TGIF1, IFI44, CA12, FSCN1, NDRG1, SOCS3, EIF2S1, SLC22A1, MTHFD2, RND3, NT5E, CAPN1, MMP1, GRIK1, CDH2, AREG, NCF1, DSC2, MEF2A, CDKN1C, DNAJB1, TSC22D1, INHBA, CYP11A1, GCNT2,
SYNE1, SFPQ, TTR, PON1, PTEN, SLC30A10, GYPC, MMP14, FGFR1, BGLAP, BMP7, EIF5, PON2, ADA, LTA, ERBB2, HPN, H2BC21, CDA, ERRFI1, NR4A2, GNAS, PDIA3, PGD, IGFBP1,
NRXN3, JADE1, GJA1, STAT1, STAT5B, CSAD, AGR2, BCAR3, MGMT, GSTM3, CHEK1, VWF, UBC, ACTG1, IFIT1, SLC1A3, GPAM, ACTB, LAMB1, GLDC, ARL6IP5, PCDH7, CAMK1D, RERG, LIPC,
DHFR, CAV1, HRAS, CHORDC1, ILK, PRDX2, TF, PMAIP1, ASS1, GRIA1, PRKCZ, TJP1, KLK6, NGFR, FADS1, CD83, LIMK2, MAP3K1, HERPUD1, PECAM1, SEPTIN4, DCXR, CD8A, FOXQ1, PAK1,
PTN, PDGFA, MIF, PLA2G2A, PCSK5, PRKACA, TAAR1, SLC4A8, ENTPD3, CYP2A6, JUND, UPK3A, PLEKHG1, CES2, SELP, PPARGC1A, TAT, PDIA6, EIF4E, GPRC5C, RPS6KB1, PIK3R1, TDO2, CAMK4, TPD52L1,
IHH, ATF6, SSTR2, TUBB2B, ALDOC, GPNMB, PLPP3, SLC20A1, GAS6, PPIF, WNT5B, GNAQ, MLLT3, SATB1, CYP1A1, CYP19A1, PPP1R1B, CP, FGF1, PTGIS, ANKRD1, MITF, PA2G4, MDK, CYP1B1,
CASP1, GSTT2, SOCS2, CD40, RBM24, UBTF, SEMA3B, VASN, INHBE, CLDN1, CRHR1, ELF3, PKLR, GJB1, IDH1, KLF10, NR2F1, TOB1, CYP4F2, COL15A1, SLC3A1, FCGRT, ERN1, PMP22, MET,
TYMS, SCNN1A, MAP2K6, TMEM97, LTF, TFF3, CPS1, RARA, ANXA2, PTK2, AMIGO2, CPM, KRT18, ADM, PTER, ARNT, ALDH3A1, SFRP2, CLIC4, WARS1, KYNU, TNFRSF19, CHUK, TRPV1, GABRB1,
UBE2I, ARTN, BCAT2, PLPP2, FGD4, RHOBTB3, MYO5B, FABP5, MYH7, DUSP6, FADD, MAPK9, PLTP, PTGER2, MTOR, BCL2L11, NPL, VLDLR, SLC11A2, RAI14, GPER1, SFTPB, POSTN, SLC39A8, S100P,
ANXA3, AMMECR1L, STAT6, THRSP, TEK, NDUFA5, FAM107A, MAPK7, NHERF1, ZFP36L1, S100A4, DRD5, CSTA, PLP1, GNAO1, AKAP1, ST3GAL6, BCL3, GRIA3, COL11A1, FAM171B, HNF4A, BTG1, LIF, HES1,
GSN, SLC1A2, ARRDC3, MUC1, MYBL2, SLC12A1, MYL1, XAF1, SRPX, SLC2A4, SELENOP, TSC22D3, BRCA1, ABCB11, GPD2, DRD1, ALDOA, CPEB2, HOPX, ISLR, TYRO3, BST2, HSP90B1, ABAT, CSF1R,
PHLDA2, PDGFRA, MMP10, RRAD, ALPL, ARG2, DAB2, GPD1, SHC1, UGT1A1, ANPEP, UPP1, ATP2B1, TAGLN3, CYP4F3, SYBU, TMEM106C, LTBR, CD52, NOP56, GNG11, LIMA1, SLC40A1, CIRBP, ACADM,
GRIN2A, LAMC2, MYH6, CXCR4, MAP1LC3B, ENO1, VCL, NDRG2, DUSP4, RIF1, EFHD1, GRINA, KCNK1, TRIB2, PTPRO, IRF6, PNPLA3, PHLDA1, FAM110C, RBMS3, POU5F1, CYP4B1, SDC1, AURKB, CYB5A,
FMO1, NFATC3, LRRFIP1, PPP3R1, NFE2L1, SEMA3C, GBP1, LEPR, IRF7, MCM7, CDK1, AQP1, HLA-G, NFKBIZ, NREP, SLC29A1, ATAD2, ERO1B, RAD51AP1, HDAC4, ATP5F1A, ARHGAP45, GNB4, EYA2, E2F8,
FKBP5, ATRX, KPNA2, PRC1, DHRS3, SERPINB9, SERPINA6, BIN1, TFAP2A, COL7A1, FCGR2A, GDF10, CAPRIN1, BAZ1A, ALAD, SLC22A6, TPM1, FGFR2, CD14, AIF1L, ANO3, LIN7B, PRMT7, CABYR, TMEM47,
F10, CAMK2N1, SOX11, HSPB6, SLC3A2, IRF1, RRM1, NEDD9, TCF4, CHAC1, ERBB4, POU2F1, MKNK2, OGA, SPSB1, SLCO4A1, GADD45G, LOX, HSPB8, EFNA1, CALM2, BASP1, CDCA7, PLA1A, GRK5,
OTC, EIF1, GABRB2, SLC25A1, DUSP2, COL1A2, TNFRSF10B, TFAM, CFB, MAP2, SMAD7, LMNB1, SLC19A1, PFKFB3, NME1, EFNB3, SH3YL1, FGF10, PIK3R3, LIPG, DAP, HBEGF, CD86, FBXO34, H19,
FZD2, RBPMS, SRGN, NFKBIB, MMP7, CEBPD, EFNA5, MAP1A, SLC66A3, STAMBPL1, IFT25, CAPN6, TUBA1A, MME, CELF2, BOK, GPAT3, COL12A1, RAMP2, RAC2, PDLIM1, STAT2, MAFF, HSPH1, SLC18A2,
ADRA2A, PTHLH, GJB2, TNFAIP3, PRKACB, DIO3, TES, SORL1, HPSE, CHRNA4, SCAF11, CLPX, CDC25A, TMEM98, BAZ2B, DUSP5, PLEKHA2, RAD51, EZR, IL33R, PTK2B, COL26A1, HDAC2, ENPP1, EPOR,
DST, LOXL2, RAMP1, ATP6V1A, PIGA, MT1A, ALOX5, THBD, CKS2, IRS2, IL1R2, INPP4B, CYP2C18, TCF21, WAS, TOMM70, GFI1, MFAP2, PSMB2, SLC4A4, PEX11A, SMC4, ATP8B1, TPD52, CSRP3,
LAMA3, APEX1, NCOA2, FGFR3, AGTR1, RYR2, ANGPT2, ASPH, IFIT2, ZBTB16, PCSK2, BIRC3, PLEKHO1, ADRA1D, RGS5, CTSH, PLSCR1, ACACA, CD38, GRIA4, IGSF1, RNASET2, HSD17B4, SALL1, TOB2,
MAP3K5, BRCA2, RFTN1, TXNRD1, FH, USP2, TMOD1, MTUS1, GSTM2, PLD1, FST, MCM5, PTGES, SRC, GH1, ID1, FOXP1, IL13RA1, SLC16A6, PIK3CA, IFI35, RGS17, ABHD1, CREB5, GABPA,
LZTFL1, ATP1B2, ADAMTS4, AP1G1, FAIM, TRNP1, SEMA5B, DESI1, NR5A1, GUCY1B1, BARD1, PDZK1, IRAK1, IL7, TPI1, MGLL, IGF2, SRXN1, DDC, CCNB2, SDF2L1, COL5A2, ADORA2B, SPRED1, SCG2,
PTPRR, DTX4, MMP16, MGST1, SERPINA1, AFP, NCOA3, GRM5, CYP27B1, RPS6KA3, SLC6A9, HTR3A, SERPING1, KLF9, HSF1, CDC25B, FLRT2, TMED5, ROR1, TMEM200A, PKIA, MYBBP1A, ABHD3, SMTN, EIF4EBP2,
IRX3, PALS2, WFS1, GRB7, FOXC1, PIM3, HAO1, ATP23, CYP26B1, CIDEA, ABCD3, MALAT1, IL1RN, HSPA1B, CYP24A1, FADS2, EHHADH, AVPR1A, EBP, PSAP, ACADVL, TGM1, CSNK2A1, PSMC5, BACE1,
ME1, MATN2, LRIG1, CLEC2D, GNAT1, LACTB2, CNTN1, ELOVL1, IL18, IL23A, TFPI2, DUSP10, HLA-F, SALL2, ORM1, SLIT1, THUMPD1, RAB11FIP2, TUBA1C, SLC14A1, DDX6, NNAT, GIPC2, ITGA2, RND1,
KRT17, NFAT5, CGA, CD47, PPP2CA, DRD3, CDC6, H1-2, ACTC1, NR2F2, SERPINE2, SLC1A4, OCLN, PCK1, LIMCH1, PPP1R2, H2BC4, UPB1, CCN4, NCALD, NRN1, KLF13, CLMN, SLC25A33, PRPS1,
RASSF4, TJP3, H2BC5, GAS2, B2M, IL24, NR5A2, COL6A1, GABRB3, MAPK10, GLUD1, SLPI, PNPLA2, LTB, GRIN3A, TPH2, SEMA4B, BTBD3, ART5, LGALS1, DNM3, DHCR7, CRHR2, KCNJ6, STXBP1,
SERPINB1, DNAJC12, S100A11, DEK, ARHGDIA, RBL1, UGT2B17, MCM6, TRIB3, PTGER3, KCNMA1, PHLDA3, KLHL24, RCAN1, SP1, HINT1, RUNX1T1, GNB2, CD3D, GALM, OGN, SIRT2, PLEC, AACS, CRYM,
CCL11, HSPE1, KRT23, EEF2, HSP90AB1, ADIPOR2, YWHAE, CHRNA3, DBP, MDH1, BIK, CBR1, LOXL4, PPP1R16B, FAM89A, MYBPC2, REL, ATM, AP1S1, IL15, FHL1, COCH, PFN1, ATP6V1B2, CYP3A7,
SORBS2, TMEM158, ANGPTL2, CENPU, PDLIM2, ARHGEF3, MEX3B, ITGB2, NRG1, OXT, HSD3B1, HSPA4L, CDO1, DUT, CNTNAP4, CASP4, ITGA1, FKBP1B, SLC51B, RARRES2, CHGA, ARHGAP18, TMED2, WDHD1, FZD5,
AGPAT3, PKNOX2, WNT4, HAND2, SLC75A1, ANKRD13C, CASP12, OGFOD1, OAT, SYP, ZEB1, MEF2C, PTX3, AKAP12, ADRA2C, FUBP1, PLA2G12A, RASL11B, SSR3, NAV2, SLC38A4, MID1IP1, ACTR3, CD151, CACNA1D,
P4HA2, CRY1, ABCB4, APOC3, ACTA1, RPSA, CHRNB2, LRRN1, EEF1A2, DDT, RIDA, EPM2AIP1, PTPRG, L1CAM, PPM1B, ELOVL3, FBXO11, CTSF, RFLNB, COX6A2, NIFK, CLCN4, ANKHD1, ALOX5AP, ASPM,
FOLR1, GLS, IL1R1, RBL2, PDK4, FOXM1, RBP4, ACOT1, NID2, DPYSL3, TJP2, H4C16, LMO7, GFRA2, RHOQ, ARHGEF7, SLCO3A1, SRSF3, BLNK, CYC1, RCAN2, EFNB1, CFD, FBN1, CTSK,
HTR1B, CHAT, MYCN, ACAT2, MVD, ACP5, RARB, NPIPB3, NKG7, IGKC, TWF2, ADAMTS18, FNDC3A, ADAT2, LRRC32, PAQR8, KLHL29, SLC26A3, PTPRH, EVI2A, GAB1, PPP2R2B, PPAT, BBOX1, CD74,
FCGR2B, CBR3, ARF1, EMP2, MFAP4, IMPA2, RBBP8, TUBB, CCL20, DGAT2, PHF3, RND2, BRAP, FMN2, NXPH3, SOX7, DNMBP, BNC2, LDB2, RNF125, DDX60, KLHL23, PRSS35, TUBA1B, HDAC5,
PMEPA1, SLC10A2, CD4, GZMA, RASGRP1, ASL, TMT1A, MVK, GLI1, HNRNPDL, FBXO32, KIF2C, BCL6, S100A10, TIPARP, PECR, ACSS2, MXI1, FADS3, GPRC5A, NET1, LRG1, E2F3, CLDN7, DUSP8,
AGO2, PTPRK, ST3GAL5, CADM1, STK24, MOK, GSTA2, GRIN1, PRR16, RAN, TMSB15B, FLRT1, MT2A, CALU, YWHAH, CACNA2D1, CCN3, ACAA1, GSK3A, CRIP2, FCER1G, PCSK6, GLIPR1, KRT14, FZD7,
MAP4K4, GK, NFIC, XRCC1, STC2, UCP1, SOX9, BDKRB2, PKM, HMGCR, HTR1A, ADRB3, DCT, PXK, OSR1, IFI30, MTPN, HSD17B6, ZC3H13, SEH1L, MBOAT1, ECE2, PITPNB, PSPC1, GREM2,
ANK3, PBX1, PSMC3, FIGN, SERTAD4, GPR88, GM2A, HAO2, CHDH, EPHX1, CDC20, CHRNA7, CYP8B1, ACAA2, TMPO, SORBS1, DLAT, IFNA1, CDK5, ATP7B, SERINC3, INHA, PGM1, ETV5, KIF22,
SLC22A12, HSPA2, PLG, ADRB1, NR2C2, DKK1, CDC42EP5, SPATS2L, DDX10, PBX3, DENND5A, DNM1, TM6SF2, BICD2, HLA-DRA, GRM8, LHX6, YPEL3, SCT, CHRNA5, CHI3L1, KRT7, KLK1, BMPR2, DOC2A,
NR1D1, RGS3, WFDC2, SHMT1, HNRNPH1, NFIL3, SAT1, PTH, TGM2, CCNG1, GCSH, CLSTN1, CSRNP2, CHN1, HSPB2, GRM3, GALK2, MFAP3L, PARM1, ORAI1, KBTBD11, MTF2, AK5, DENND2B, GNG4,
SLC24A3, CENPW, CHD1L, AGFG1, CRP, TRIM14, IL6ST, MCM3, GSTO1
